# NONHSAG010771

Organism: Homo sapiens
Source: miEAA, NPInter mature

microRNAs (13):
hsa-miR-1224-3p, hsa-miR-181b-3p, hsa-miR-186-3p, hsa-miR-30e-3p, hsa-miR-320b, hsa-miR-320c, hsa-miR-33b-3p, hsa-miR-4262, hsa-miR-4429, hsa-miR-4644, hsa-miR-494-3p, hsa-miR-543, hsa-miR-6884-5p
